Relations of Homo sapiens FAM74A6 in curated interaction databases, through Pathway Commons

FAM74A6 interacts with CCDC85B (IntAct) [PMID 25416956]; CCNDBP1 (IntAct) [PMID 25416956]; CEP44 (IntAct) [PMID 25416956, 30886144]; EFEMP2 (IntAct) [PMID 25416956]; EMG1 (IntAct) [PMID 25416956]; GRN (IntAct) [PMID 32814053]; HMBOX1 (IntAct) [PMID 25416956]; IKZF1 (IntAct) [PMID 25416956]; KRT31 (IntAct) [PMID 25416956]; KRT40 (IntAct) [PMID 25416956]; KRTAP10-5 (IntAct) [PMID 25416956]; KRTAP10-7 (IntAct) [PMID 25416956]; KRTAP10-8 (IntAct) [PMID 25416956]; KRTAP10-9 (IntAct) [PMID 25416956]; KRTAP4-2 (IntAct) [PMID 25416956]; KRTAP5-9 (IntAct) [PMID 25416956]; LZTS2 (IntAct) [PMID 25416956]; MEOX2 (IntAct) [PMID 25416956]; MTUS2 (IntAct) [PMID 25416956]; NOTCH2NLA (IntAct) [PMID 25416956]; PDE4DIP (IntAct) [PMID 25416956]; PHC2 (IntAct) [PMID 25416956]; RPGRIP1 (IntAct) [PMID 25416956]; STX11 (IntAct) [PMID 25416956]; TCF4 (IntAct) [PMID 25416956].
FAM74A6 interacts with TMCC2 (IntAct) [PMID 25416956]; WFS1 (IntAct) [PMID 32814053].